Set: TDRD3 21172665 ChIP-Seq MCF-7 Human
Species: Homo sapiens
Database: Enrichr library ChEA 2022
Study: PMID:21172665
Set type: target genes near binding peaks of a transcription factor in ChIP experiments
Resource: https://maayanlab.cloud/chea3/

Genes (493):
AAGAB, ABCG8, ABRA, ADAM17, ADAMTS9, ADAMTSL1, ADARB1, ADORA3, ADRB2, ADRB3, AGK, AKAP9, AKT2, ALDH18A1, ALG10, ALOX15, ALOXE3, ANK3, ANKFN1, ANKIB1, ANKRD44, ANKRD53, APCDD1L, APOB, APOBEC1,
ARC, ARFGAP2, ARGFX, ARL8B, ARPC1A, ARPC4, ASAH1, ATP2A1, ATP2A2, ATP8B4, ATXN7, AVP, AZGP1, B3GNT4, B4GALT5, BAALC, BANP, BCAS1, BCAS3, BCL11B, BDH1, BIN1, BMS1, BRIP1, BRWD1,
BTN2A2, BTN3A1, BTN3A2, BUD13, C2CD4B, CACNA1A, CACNA1C, CACNA1S, CACNG5, CADPS, CALD1, CALM1, CAMSAP1, CAND2, CAPN1, CAPRIN1, CASKIN1, CASP6, CBLN4, CCS, CD101, CD27, CDC42EP3, CDC42EP4, CDH13,
CDH4, CDK8, CDKAL1, CEACAM20, CEBPB, CENPF, CHCHD1, CHCHD7, CHMP1B, CHRNA4, CIT, CKAP4, CLPB, COG6, COG8, COMP, CPLX1, CPNE3, CRP, CRYAA, CSNK1E, CST9L, CSTB, CTPS2, CUEDC1,
CYP2A13, CYP2S1, CYP4F11, DAB1, DAD1, DAGLB, DAZAP2, DDX20, DDX41, DEPDC1B, DFFB, DHX40, DIAPH3, DIO2, DNAH14, DOK7, DPH3, DSCAM, DSP, DTWD1, DUSP21, DYNC1I2, DYNLL2, EARS2, EEIG2,
EGLN2, EGLN3, EHD1, EIF2AK1, EIF3A, EIF3H, ENGASE, ENPP7, EPS8L3, ESRRG, EYA2, EZH2, FAF1, FAM120B, FARSB, FBN1, FBXO31, FCGBP, FEZF2, FGD3, FKBP1A, FKBP4, FOXK1, FZD9, GALNT6,
GAPT, GATA3, GATA5, GHRL, GIMAP1, GLIS2, GLP1R, GLUL, GMFB, GMPR, GNPTG, GPHB5, GPN2, GPR162, GPR22, GPR68, GPT2, GRAP, GREM1, GTF2H1, GUCY2C, HECW2, HIP1, HLF, HMGCR,
HOMEZ, HOOK2, HOXB8, HS3ST6, HSBP1, HSF2BP, HTATIP2, IDS, IER5, IGFN1, IL31, IRX5, ITPKC, KCNG4, KCNJ15, KCTD3, KDM2B, KDM3B, KIAA0319L, KIAA1210, KIAA2013, KIF2B, KRTAP22-2, KSR2, LACTB,
LAIR2, LALBA, LELP1, LFNG, LHX2, LMF1, LPAR1, LSM5, LTBR, LTC4S, LY9, LYSMD3, MAD1L1, MAF, MAFB, MAP1LC3B2, MAP3K14, MED12L, MED13, MEMO1, MERTK, METTL2A, MFAP4, MICALL2, MKRN2,
MLST8, MMD, MPPE1, MRPS23, MRPS33, MRRF, MSI2, MSL3, MTA2, MTA3, MTRF1L, MUSK, MYBPHL, MYL12A, MYL2, NACA2, NBPF14, NBPF6, NCBP2, NCF2, NCOA3, NCS1, NDUFA12, NDUFB9, NET1,
NFATC2, NFE2L3, NKX2-5, NNT, NOG, NOL10, NOMO1, NOP56, NPBWR1, NPPA, NQO2, NR4A2, NR5A2, NRN1L, NTN3, NTNG1, NTSR1, NUP153, NXNL2, OIT3, OR2AE1, OR2B6, OR2V2, OR4D1, OSBPL6,
OSR1, OST4, OTUB1, OVOL2, OXTR, P4HTM, PAFAH2, PALMD, PARD6B, PATE2, PCTP, PDE4C, PDE5A, PDP2, PDPK1, PECAM1, PFDN4, PFKFB3, PHF3, PHLDB1, PHTF1, PIK3R4, PIWIL2, PKD1L1, PKNOX1,
PLAC8, PLEKHG4, PLXNA1, PLXNA2, PMPCA, POTEE, PPIAL4D, PPM1E, PPP1CB, PPP2CA, PPP2R3A, PPP4R4, PREX1, PRICKLE2, PRKAB2, PRMT6, PRSS16, PRSS53, PSG7, PSMB3, PSMD6, PSMD7, PTGIS, PTK6, PTPN4,
PTPRT, PUM2, PYGB, QDPR, RAB18, RAB22A, RAD21, RAD51C, RALBP1, RAP1A, RASA1, RASAL2, RBBP6, RBM38, RBX1, RCC1, RGS18, RGS9, RHD, RHOT2, RIMBP2, RNASEH1, RNASEH2A, RNF123, RNF220,
ROCK1, ROCK2, ROPN1, ROR2, RPLP0, RPS29, RPS6, RSPH10B, RUMY4, RUVBL1, S100A11, SAMHD1, SCGB1A1, SCNN1A, SEC22B, SEMG2, SERPINA3, SGSM1, SH2B2, SIGLEC1, SIPA1L3, SLC12A1, SLC12A2, SLC13A3, SLC16A7,
SLC22A7, SLC29A2, SLC2A10, SLC39A10, SLC39A11, SLC5A7, SLC6A3, SLC7A8, SMARCE1, SMC5, SMG6, SNTN, SNX31, SOAT1, SOX9, SPATS1, SPATS2, SPATS2L, SPRY3, SRRM3, SRRM4, ST3GAL2, ST6GAL1, STOX1, STUB1,
STX18, STX2, SULF2, SUPT4H1, SYNCRIP, SYNM, TAF3, TAOK2, TAOK3, TBC1D5, TBX15, TBX2, TBX21, TBX4, TET3, TEX14, TFAP2C, TFCP2, TFCP2L1, TFRC, TGM5, THOC1, THRAP3, TIMM13, TIMP2,
TIPRL, TJP2, TMC4, TMEM100, TMEM53, TMEM9, TNFRSF1A, TNFSF12, TNFSF4, TNRC18, TNRC6C, TOX3, TP53RK, TRIB1, TRIM33, TRIM37, TRIO, TRPC3, TRPC4, TSHZ2, TTC9B, TTYH2, TYK2, UACA, UBE2V1,
UBE2V2, UBP1, UNC93B1, UPF1, USP32, VAPA, VAPB, VASN, VEGFA, VPREB1, VPS13B, VSTM2L, WDR4, WDR44, WDR47, WDR6, WFIKKN1, WIPI2, WSB1, WWP2, XPR1, YTHDF1, ZBTB35, ZFHX3, ZFP36L2,
ZFPM1, ZMIZ2, ZNF114, ZNF175, ZNF217, ZNF248, ZNF385A, ZNF420, ZNF428, ZNF469, ZNF578, ZNF613, ZNF628, ZNF688, ZNF718, ZNF74, ZNF786, ZNF835
